dilated cardiomyopathy 2C
Saccharomyces cerevisiae S288C, Alliance of Genome Resources disease annotations

A dilated cardiomyopathy that is characterized by dilated cardiomyopathy of variable severity, with age of onset ranging from 2 to 20 years and that has material basis in homozygous or compound heterozygous mutation in the PPCS gene on chromosome 1p34.

Identifier: DOID:0081159
Synonyms: CMD2C; PPCS-RELATED CONDITION
Parent terms: is a autosomal recessive disease; is a dilated cardiomyopathy
Evidence codes: IEA electronic annotation

Associated genes (1):
- CAB2 (phosphopantothenate--cysteine ligase CAB2): implicated via orthology, IEA based on PPCS (Hsa)
